# ovulation

Organism: Drosophila melanogaster
Source: Gene Ontology annotations
Aspect: biological process
Evidence codes: IMP mutant phenotype; TAS traceable author statement

The release of a mature ovum/oocyte from an ovary.

Genes annotated directly (6):
- Mmp2 (Matrix metalloproteinase 2): involved in, IMP PMID:25695427
- Oamb (Octopamine receptor in mushroom bodies): involved in, IMP PMID:14623240; IMP PMID:26473732
- Nox (NADPH oxidase): involved in, IMP PMID:17561091
- Octbeta2R (Octopamine beta2 receptor): involved in, IMP PMID:25353988
- Tbh (Tyramine beta hydroxylase): involved in, IMP PMID:14623230
- Est-6 (Esterase 6): involved in, TAS PMID:12679097

Identifier: GO:0030728
Parent terms: is a multicellular organismal reproductive process; part of female gamete generation
